Gene list: transdifferentiation
Species: Homo sapiens
Database: Harmonizome dataset GeneRIF Biological Term Annotations
Description: The conversion of a differentiated cell of one fate into a differentiated cell of another fate without first undergoing cell division or reversion to a more primitive or stem cell-like fate. (Gene Ontology, GO_0060290)
Set type: biological term
Association: gene-biological term associations from literature-supported statements describing functions of genes
Measurement: association by literature curation

Genes (63):
INSM1, CAV1, RHOA, SMAD4, CCN2, FGF2, BMP2, RLN2, PTBP1, MAD2L2, ZEB1, POU5F1, SOD3, TCF7L2, TGFB1, CDK4, CDH1, SIRT1, SNAI1, MIR146A, NANOG, EP300, LETMD1, CDX1, MAT2A,
FGF1, IL6, PDX1, CDH5, CTNNB1, NR1I2, SMARCA4, HNF4A, CDC42, SERPINH1, IL3, MYC, CDX2, IL1B, PRKCB, HIVEP3, AR, GPC3, ETV1, RUNX2, PRKCA, MAT2B, PPARG, RARG, CDKN2A,
PTN, SGK1, RAC1, YAP1, TP63, PAX6, NOG, GLP1R, SOX9, PDGFRA, AZGP1, IL1A, MUC2
